Organism: Homo sapiens
Source: Probes & Drugs

Targets (12):
- CYP1A2 (cytochrome P450 family 1 subfamily A member 2): biochemical pActivity 5.1
- CYP2C19 (cytochrome P450 family 2 subfamily C member 19): biochemical pActivity 5.6
- CYP2C9 (cytochrome P450 family 2 subfamily C member 9): biochemical pActivity 4.85
- CYP2D6 (cytochrome P450 family 2 subfamily D member 6 (gene/pseudogene)): biochemical pActivity 6.35
- CYP3A4 (cytochrome P450 family 3 subfamily A member 4): biochemical pActivity 5.0
- FTL (ferritin light chain): biochemical pActivity 4.4
- HTT (huntingtin): biochemical pActivity 4.7
- KMT2A (lysine methyltransferase 2A): biochemical pActivity 4.9
- MAPT (microtubule associated protein tau): biochemical pActivity 4.62
- MEN1 (menin 1): biochemical pActivity 4.9
- RECQL (RecQ like helicase): biochemical pActivity 4.4
- RORC (RAR related orphan receptor C): biochemical pActivity 4.8

Compound: PD228450
